# genetic developmental and epileptic encephalopathy

Organism: Homo sapiens
Source: GenCC gene-disease validity submissions

Genes (61):
- ABAT (4-aminobutyrate aminotransferase): moderate (autosomal recessive, ClinGen) PMID:6148708 PMID:20052547
- ALG13 (ALG13 UDP-N-acetylglucosaminyltransferase subunit): definitive (x-linked, ClinGen) PMID:23033978 PMID:23934111
- AP3B2 (adaptor related protein complex 3 subunit beta 2): definitive (autosomal recessive, ClinGen) PMID:15537701 PMID:27431290
- ARHGEF15 (Rho guanine nucleotide exchange factor 15): limited (autosomal dominant, Ambry Genetics)
- ARX (aristaless related homeobox): definitive (x-linked, ClinGen) PMID:18462864 PMID:19439424; supportive (autosomal dominant, Orphanet) PMID:20506206 PMID:22196487
- ATP6V0C (ATPase H+ transporting V0 subunit c): limited (autosomal dominant, Ambry Genetics)
- CACNA1E (calcium voltage-gated channel subunit alpha1 E): definitive (autosomal dominant, ClinGen) PMID:30343943 PMID:33776624
- CACNA2D1 (calcium voltage-gated channel auxiliary subunit alpha2delta 1): limited (autosomal dominant, Ambry Genetics)
- CAMK2G (calcium/calmodulin dependent protein kinase II gamma): limited (autosomal dominant, Ambry Genetics)
- CASK (calcium/calmodulin dependent serine protein kinase): supportive (autosomal dominant, Orphanet) PMID:22709267 PMID:24278995
- CDKL5 (cyclin dependent kinase like 5): supportive (autosomal dominant, Orphanet) PMID:22196487 PMID:22787626
- CELSR1 (cadherin EGF LAG seven-pass G-type receptor 1): limited (autosomal recessive, Ambry Genetics)
- CSNK1E (casein kinase 1 epsilon): limited (autosomal dominant, Ambry Genetics)
- CUX2 (cut like homeobox 2): moderate (autosomal dominant, ClinGen) PMID:23020937 PMID:29630738
- DMXL2 (Dmx like 2): supportive (autosomal dominant, Orphanet) PMID:31688942
- DNM1 (dynamin 1): definitive (autosomal dominant, ClinGen) PMID:8101525 PMID:20700442; moderate (autosomal recessive, ClinGen) PMID:34172529 PMID:36553519
- DOCK7 (dedicator of cytokinesis 7): definitive (autosomal recessive, ClinGen) PMID:22842144 PMID:24814191
- FGF12 (fibroblast growth factor 12): definitive (autosomal dominant, ClinGen) PMID:27164707 PMID:27830185
- FLNA (filamin A): definitive (x-linked, G2P) PMID:23934111
- FRRS1L (ferric chelate reductase 1 like): definitive (autosomal recessive, ClinGen) PMID:27236917 PMID:27239025
- GABRA4 (gamma-aminobutyric acid type A receptor subunit alpha4): limited (autosomal dominant, Ambry Genetics); limited (autosomal dominant, Illumina) PMID:27622563 PMID:35069119
- GABRB1 (gamma-aminobutyric acid type A receptor subunit beta1): limited (autosomal dominant, ClinGen) PMID:9872317 PMID:23934111
- GABRB3 (gamma-aminobutyric acid type A receptor subunit beta3): definitive (autosomal dominant, ClinGen) PMID:17927825 PMID:17983671
- GABRG1 (gamma-aminobutyric acid type A receptor subunit gamma1): limited (autosomal dominant, G2P) PMID:36121006; limited (autosomal dominant, PanelApp Australia) PMID:36121006
- GLUL (glutamate-ammonia ligase): moderate (autosomal dominant, ClinGen) PMID:38579670
- GNAO1 (G protein subunit alpha o1): definitive (autosomal dominant, ClinGen) PMID:9050846 PMID:9501252; supportive (autosomal dominant, Orphanet) PMID:23993195
- GTF3C3 (general transcription factor IIIC subunit 3): limited (autosomal recessive, Ambry Genetics)
- ITPA (inosine triphosphatase): definitive (autosomal recessive, ClinGen) PMID:26224535 PMID:33593863
- KCNA1 (potassium voltage-gated channel subfamily A member 1): supportive (autosomal dominant, Orphanet) PMID:30055040; limited (autosomal recessive, G2P) PMID:31586945; definitive (autosomal dominant, G2P) PMID:19205071 PMID:30055040
- KCNA2 (potassium voltage-gated channel subfamily A member 2): definitive (autosomal dominant, ClinGen) PMID:8046438 PMID:13679409
- KCNC2 (potassium voltage-gated channel subfamily C member 2): definitive (autosomal dominant, ClinGen) PMID:11124984 PMID:31972370
- KCNQ3 (potassium voltage-gated channel subfamily Q member 3): limited (autosomal recessive, Ambry Genetics); limited (autosomal recessive, ClinGen) PMID:29852413 PMID:31440727
- KCTD3 (potassium channel tetramerization domain containing 3): definitive (autosomal recessive, LiferaOmics) PMID:25558065 PMID:29406573
- MAGI2 (membrane associated guanylate kinase, WW and PDZ domain containing 2): limited (autosomal dominant, G2P) PMID:18565486
- NECAP1 (NECAP endocytosis associated 1): moderate (autosomal recessive, ClinGen) PMID:24399846 PMID:30525121
- NEUROD2 (neuronal differentiation 2): supportive (autosomal dominant, Orphanet) PMID:30323019
- PACS2 (phosphofurin acidic cluster sorting protein 2): definitive (autosomal dominant, ClinGen) PMID:15692563 PMID:29656858
- PIGP (phosphatidylinositol glycan anchor biosynthesis class P): supportive (autosomal dominant, Orphanet) PMID:28334793
- PIGQ (phosphatidylinositol glycan anchor biosynthesis class Q): supportive (autosomal dominant, Orphanet) PMID:24463883
- PLCB1 (phospholipase C beta 1): definitive (autosomal recessive, ClinGen) PMID:9305844 PMID:24684524
- PNKP (polynucleotide kinase 3'-phosphatase): supportive (autosomal dominant, Orphanet) PMID:20118933
- RYR3 (ryanodine receptor 3): limited (autosomal dominant, ClinGen) PMID:25262651; limited (autosomal dominant, PanelApp Australia) PMID:25262651 PMID:29498452; limited (autosomal dominant, G2P) PMID:25262651
- SCN1A (sodium voltage-gated channel alpha subunit 1): definitive (autosomal dominant, ClinGen) PMID:28794249 PMID:30779207; strong (autosomal dominant, PanelApp Australia) PMID:12754708 PMID:25754450
- SCN1B (sodium voltage-gated channel beta subunit 1): definitive (autosomal recessive, ClinGen) PMID:15102918 PMID:19710327; supportive (autosomal dominant, Orphanet) PMID:28218389
- SCN2A (sodium voltage-gated channel alpha subunit 2): supportive (autosomal dominant, Orphanet) PMID:23550958 PMID:23935176
- SCN3A (sodium voltage-gated channel alpha subunit 3): definitive (autosomal dominant, ClinGen) PMID:27848944 PMID:28235671; definitive (autosomal dominant, Illumina) PMID:10842222 PMID:18242854; strong (autosomal dominant, PanelApp Australia) PMID:32515017
- SIK1 (salt inducible kinase 1): limited (autosomal dominant, ClinGen) PMID:25839329 PMID:27966542; supportive (autosomal dominant, Orphanet) PMID:25839329; strong (autosomal dominant, PanelApp Australia) PMID:25839329 PMID:27966542
- SLC12A5 (solute carrier family 12 member 5): limited (autosomal recessive, ClinGen) PMID:12000122 PMID:26333769
- SLC25A22 (solute carrier family 25 member 22): definitive (autosomal recessive, ClinGen) PMID:11897791 PMID:15592994; supportive (autosomal dominant, Orphanet) PMID:19780765
- SNAP25 (synaptosome associated protein 25): moderate (autosomal dominant, Ambry Genetics); definitive (autosomal dominant, ClinGen) PMID:2592413 PMID:9529252
- SPTAN1 (spectrin alpha, non-erythrocytic 1): definitive (autosomal dominant, ClinGen) PMID:20493457 PMID:26077850
- ST7 (suppression of tumorigenicity 7): limited (autosomal recessive, Ambry Genetics)
- STXBP1 (syntaxin binding protein 1): definitive (autosomal dominant, ClinGen) PMID:8108429 PMID:9545644
- SYNJ1 (synaptojanin 1): definitive (autosomal recessive, ClinGen) PMID:10535736 PMID:25316601
- SZT2 (SZT2 subunit of KICSTOR complex): definitive (autosomal recessive, ClinGen) PMID:19624305 PMID:23932106
- TMEM63B (transmembrane protein 63B): strong (autosomal dominant, PanelApp Australia) PMID:37421948
- TRIM8 (tripartite motif containing 8): supportive (autosomal dominant, Orphanet) PMID:30244534
- UBA5 (ubiquitin like modifier activating enzyme 5): definitive (autosomal recessive, ClinGen) PMID:27545674 PMID:27545681
- USP8 (ubiquitin specific peptidase 8): limited (autosomal dominant, Ambry Genetics)
- WWOX (WW domain containing oxidoreductase): definitive (autosomal recessive, ClinGen) PMID:24369382 PMID:24456803
- ZFHX3 (zinc finger homeobox 3): strong (autosomal recessive, PanelApp Australia) PMID:37292950 PMID:38412861

Identifier: MONDO:0100062
